autosomal dominant nonsyndromic deafness 48
Rattus norvegicus, Rat Genome Database disease ontology annotations

An autosomal dominant nonsyndromic deafness that is characterized by postlingual onset with progressive hearing loss and has material basis in variation in the chromosome region 12q13-q14.

Identifier: DOID:0110571
Synonyms: autosomal dominant deafness 48; DFNA48
Parent terms: is a autosomal dominant nonsyndromic deafness
Evidence codes: ISO sequence orthology

Genes annotated directly (1):
- Myo1a (myosin IA): ISO from CTD
